microRNA set: Irinotecan
Species: Homo sapiens
Database: miEAA, SM2miR mature

microRNAs (8):
- hsa-miR-1226-5p
- hsa-miR-23a-5p
- hsa-miR-24-3p
- hsa-miR-323a-3p
- hsa-miR-500a-5p
- hsa-miR-501-5p
- hsa-miR-650
- hsa-miR-874-3p
